Disease: velocardiofacial syndrome
Species: Rattus norvegicus
Database: Alliance of Genome Resources disease annotations
Description: A chromosomal deletion disease that has material basis in da 1.5- to 3.0-Mb hemizygous deletion of chromosome 22q11.2 and that is characterized by variable developmental problems and schizoid features. Haploinsufficiency of the TBX1 gene in particular is responsible for most of the physical malformations.
Identifier: DOID:12583
Synonyms: CHROMOSOME 22q11.2 DELETION SYNDROME; conotruncal anomaly face syndrome/velocardiofacial syndrome; deletion 22q11.2 syndrome; Shprintzen syndrome; Shprintzen VCF syndrome; VCFS
Parent terms: is a 22q11 Deletion Syndrome
Evidence codes: IEA electronic annotation

Associated genes (9):
- Chrd (chordin): implicated via orthology, IEA based on Chrd (Mmu)
- Crkl (CRK like proto-oncogene, adaptor protein): implicated via orthology, IEA based on Crkl (Mmu)
- Ednra (endothelin receptor type A): implicated via orthology, IEA based on Ednra (Mmu)
- Ess2 (ess-2 spliceosome associated protein): implicated via orthology, IEA based on ess-2 (Cel)
- Mapk1 (mitogen activated protein kinase 1): implicated via orthology, IEA based on Mapk1 (Mmu)
- Prickle1 (prickle planar cell polarity protein 1): implicated via orthology, IEA based on Prickle1 (Mmu)
- Tbx1 (T-box transcription factor 1): implicated via orthology, IEA based on TBX1 (Hsa), Tbx1 (Mmu), tbx1 (Dre)
- Trappc10 (trafficking protein particle complex subunit 10): implicated via orthology, IEA based on Trappc10 (Mmu)
- Ufd1 (ubiquitin recognition factor in ER associated degradation 1): implicated via orthology, IEA based on ufd-1 (Cel)
